Organism: Mus musculus
Source: miEAA, GO Annotations indirect mature

microRNAs (22):
- mmu-miR-1187
- mmu-miR-1195
- mmu-miR-1198-5p
- mmu-miR-129-5p
- mmu-miR-297a-5p
- mmu-miR-297b-5p
- mmu-miR-297c-5p
- mmu-miR-3064-5p
- mmu-miR-3085-3p
- mmu-miR-3089-5p
- mmu-miR-466a-5p
- mmu-miR-466d-5p
- mmu-miR-466e-5p
- mmu-miR-466f
- mmu-miR-466i-5p
- mmu-miR-466k
- mmu-miR-466l-5p
- mmu-miR-466p-5p
- mmu-miR-5101
- mmu-miR-511-3p
- mmu-miR-669b-5p
- mmu-miR-694

microRNA set: cilium-dependent cell motility (GO:0060285)
